Organism: Drosophila melanogaster
Source: Gene Ontology annotations
Aspect: biological process
Evidence codes: IMP mutant phenotype

Genes annotated directly (2):
- Bub3 (Bub3): involved in, IMP PMID:26859353
- rod (rough deal): involved in, IMP PMID:26859353

Further genes annotated to more specific terms (29):
APC7, barr, Bub1, BubR1, Cap-D2, Cap-D3, Cap-G, Cap-H2, Cdc16, Cdc23, CG15237, CG3793, Chro, glu, ida, Invadolysin, Lis-1, lmgA, Mad1, mad2, Mgtor, Mos, Mps1, sgg, SMC2,
Spindly, vih, Zw10, Zwilch

GO term: regulation of chromosome separation
Any process that modulates the frequency, rate or extent of chromosome separation.
Identifier: GO:1905818
Parent terms: is a regulation of chromosome segregation
Regulates: regulates chromosome separation
Child terms with annotated genes: regulation of mitotic sister chromatid separation (23); regulation of meiotic chromosome separation (2); negative regulation of chromosome separation (13); positive regulation of chromosome separation (16)
